calcium ion-transporting ATPase complex
Homo sapiens, Gene Ontology annotations

Protein complex that carries out the reaction: ATP + H2O + Ca2+(out) = ADP + phosphate + Ca2+(in).

Identifier: GO:0090534
Parent terms: is a cation-transporting ATPase complex
Aspect: cellular component
Evidence codes: IDA direct assay

Genes annotated directly (2):
- ATP2A2 (ATPase sarcoplasmic/endoplasmic reticulum Ca2+ transporting 2): part of, IDA (part of endoplasmic reticulum) PMID:16402920
- PLN (phospholamban): part of, IDA PMID:19708671
